# bone resorption

Organism: Homo sapiens
Source: miEAA, miRPathDB GO Biological process mature

microRNAs (8):
hsa-miR-135a-5p, hsa-miR-203a-3p, hsa-miR-23b-3p, hsa-miR-146a-5p, hsa-miR-125a-5p, hsa-miR-200a-3p, hsa-miR-125b-1-3p, hsa-miR-574-3p
